mmu-miR-7065-5p
Mus musculus, DIANA-TarBase v9

Targets supported by HITS-CLIP (4):
Epas1, Il1r1, Samtor, Tex10
